Transcription factor: ZNF749 (zinc finger protein 749)
Species: Homo sapiens
Database: ChEA3, ARCHS4 co-expression library
Content: the 300 genes whose expression follows the factor's most closely across public RNA-seq samples

Co-expressed genes (300):
DEFA7P ABCB9 OR4A49P NDUFC1 USP37 ZNF669 RAN CCNQP2 CAMP FBXO38 NHP2 NOP16 PSMB1 EIF6 SNRPB MINK1 ILF2 POP7 ATP5F1B SNRNP40 RBM4 GSTA10P LRR1 NME1 TOMM5
TLE5 EXOSC3 DNAJB2 C1QBP SNRPC TIMM10 DUSP14 MRPS24 EEF1E1 PRKACA ZCCHC13 MRPL21 CCT2 ZFAND3 LRP10 ATP5PB CHCHD2 EXOSC5 ADD1 DCUN1D5 DDX59 BTF3L4P2 PSMA2 EIF3M MRPL2
PHB1 TLN1 OR6Y1 SIRPA RXRA HNRNPC LSM7 CDC123 EMC6 PSMA3 GNAI2 CNBP MRPL15 CCT6A DCTPP1 PSMA6 DNAJC9 GLRX3 SF3B5 PRDX3 PQBP1 SEC61B WDTC1 COA4 CCT7
BRIX1 DEPDC1B EPN1 EHBP1L1 CHMP4B DNPH1 MAP7D1 ZBTB4 DDT MRPL3 TOMM22 XRCC6 KLHL11 TIMCC DGUOK GLO1 TMEM147 MRPL37 TRIAP1 CCT3 PPP1R12C G3BP1 GNB1 CCT5 TAF9
UMPS SNRPD3 ZNF586 SF3B6 SSBP1 SNRPD2 RPS5 GEMIN7 MRPL32 THOC3 EIF3I TMEM14B PIP5K1C PSMA5 SLC25A5 MRPS26 RBM8A H6PD IMP3 UNG NXF2 ATN1 ITPA ATP5MC1 PPP1R9B
HSD17B10 CHCHD4 PAK1IP1 PAM16 COPS3 H2AZ1 MRPL39 PSMB3 LAMP1 MRPL36 PRDX4 MCM3 MRPS7 EBNA1BP2 DPM1 TPI1 TOMM6 ITPK1 MRPL18 MRPL19 CD81 STOML2 ARAP1 ZMIZ2 JAGN1
DTL EXOSC7 GTPBP4 MRPL11 PDCD2L LDHB PPIL1 ZSWIM8 FAUP2 DTYMK MRPL16 ATP6V0B IGKV3OR2-5 DNM2 NOP10 VBP1 RAB5B DAB2IP TRIM8 TIMM23 KIAA0513 PSMB7 CCT8 CBX7 PSMB5
ABR CDK2AP2 PSMA7 POLE3 NPM1 GRWD1 TFE3 ZER1 TECPR2 CIC ATP5F1C NDUFAB1 MLLT1 CAPNS1 GRINA BRMS1 CLSTN1 MYO9B RPP40 NIP7 TIMM8A STAT6 ABRACL ABCE1 FEN1
LSM3 CDC42BPB CCT4 PARK7 RUVBL2 ATP6V0C NDUFV2 PSMA1 SIVA1 MRPL54 UQCRC1 HNRNPF CEP41 ZBTB7B RRP9 IFRD2 ERVMER34-1 MRPL47 COA6 MAPK8IP3 RPP21 HNRNPUL2 RSL1D1 ACTL6A RABIF
APEX1 TIMP2 NFE2L1 RPL15 CKS1B IQSEC1 TOM1L2 DNAJC19 WNT10A CCNC MRPS18A DCAF13 SUN2 MXD4 SF3A3 KRT126P MRPL27 TARS1 GTF3C6 RPL7L1P13 SRSF7 ARHGEF11 PSMD14 CMIP KIF14
PRDX1 GEMIN5 PSMA4 DNAJC5 VDAC2 CTIF PIGW ALG8 PBX2 BCCIP GCAT PITPNM1 APP NLRP1 NAA25 PAICS HSPD1 NUCB1 POLD2 FARSA PCNA LAGE3 CENPM MT-ND3 EIF4EBP1
TMEM208 PACS2 BCL2L2 WDR12 TIMM13 RAPGEF1 MTCH2 GSTP1 SEC14L2 ABHD17A TFB2M METTL1 CACYBP NUP93 SMN1 SKP1 BANF1 CYCS COA3 YIF1A MIF SNRPA1 MEF2D ITM2B TCP1
